Relations of Homo sapiens GLP1R in curated interaction databases, through Pathway Commons

GLP1R interacts with ACSF3 (BioGRID) [PMID 23864651]; AGXT (BioGRID) [PMID 28597972]; AIG1 (BioGRID) [PMID 26272612]; AP2M1 (BioGRID) [PMID 23864651]; APH1A (BioGRID) [PMID 23864651]; APLP1 (BioGRID) [PMID 23864651]; ARF1 (BioGRID) [PMID 25044020]; ARFRP1 (BioGRID) [PMID 23864651]; ARRB1 (IntAct/DIP) [PMID 18445652]; ASGR2 (BioGRID) [PMID 28597972]; ATP13A1 (BioGRID) [PMID 23864651]; ATP5F1A (IntAct/BioGRID) [PMID 30021884]; ATP5MC3 (BioGRID) [PMID 28597972]; ATP6AP2 (BioGRID) [PMID 26272612]; ATP6V0B (BioGRID) [PMID 23864651]; C18orf32 (BioGRID) [PMID 23864651]; C4orf3 (BioGRID) [PMID 26272612]; CALM1 (BIND/HPRD) [PMID 15670850]; CALM2 (BIND/IntAct/HPRD) [PMID 15670850]; CALM3 (BIND/HPRD) [PMID 15670850]; CAND2 (BioGRID) [PMID 23864651]; CAV1 (BioGRID) [PMID 25044020]; CCDC167 (BioGRID) [PMID 26272612]; CD63 (BioGRID) [PMID 28597972]; CD81 (BioGRID) [PMID 23864651, 28597972].
GLP1R interacts with CELA3B (BioGRID) [PMID 26272612]; CEND1 (BioGRID) [PMID 23864651]; CFI (BioGRID) [PMID 23864651]; CKAP2 (BioGRID) [PMID 26272612]; CLDN7 (BioGRID) [PMID 26272612]; CLIP4 (BioGRID) [PMID 26272612]; CLPS (BioGRID) [PMID 26272612]; CNIH4 (BioGRID) [PMID 26272612]; COMT (BioGRID) [PMID 28597972]; CYSRT1 (IntAct/BioGRID) [PMID 32296183]; CYSTM1 (BioGRID) [PMID 23864651]; DAD1 (BioGRID) [PMID 26272612]; DHRS7 (BioGRID) [PMID 28597972]; EBP (BioGRID) [PMID 28597972]; ELOVL1 (BioGRID) [PMID 23864651]; EMC7 (BioGRID) [PMID 28597972]; EMP2 (BioGRID) [PMID 26272612]; ERP29 (BioGRID) [PMID 23864651]; FDFT1 (BioGRID) [PMID 23864651]; FGL1 (BioGRID) [PMID 28597972]; FTL (BioGRID) [PMID 28597972]; GABBR2 (BioGRID) [PMID 23864651]; GCG (BioGRID/HPRD) [PMID 11116211, 18248821]; GJB1 (BioGRID) [PMID 28597972]; GNAS (BioGRID) [PMID 26272612].
GLP1R interacts with GNB1 (BioGRID) [PMID 25044020]; GP2 (BioGRID) [PMID 26272612]; GPR108 (BioGRID) [PMID 26272612]; GPR37 (BioGRID) [PMID 23864651]; GPRASP1 (HPRD) [PMID 15452121]; GRINA (BioGRID) [PMID 28597972]; HAMP (BioGRID) [PMID 28597972]; HPN (BioGRID) [PMID 23864651]; IER3 (BioGRID) [PMID 28597972]; IFITM3 (BioGRID) [PMID 23864651, 26272612]; KHK (BioGRID) [PMID 28597972]; KRTAP1-1 (IntAct/BioGRID) [PMID 32296183]; KRTAP1-3 (IntAct/BioGRID) [PMID 32296183]; KRTAP10-3 (BioGRID) [PMID 25416956]; KRTAP10-7 (IntAct/BioGRID) [PMID 25416956]; KRTAP10-8 (IntAct/BioGRID) [PMID 25416956]; KRTAP10-9 (IntAct/BioGRID) [PMID 25416956]; KRTAP17-1 (IntAct/BioGRID) [PMID 32296183]; KRTAP5-9 (IntAct/BioGRID) [PMID 32296183]; LAPTM4A (BioGRID) [PMID 28597972]; MFSD5 (BioGRID) [PMID 23864651]; MRPL22 (BioGRID) [PMID 23864651]; MT-ATP6 (BioGRID) [PMID 28597972]; MT-ND4L (BioGRID) [PMID 26272612]; MTCH2 (BioGRID) [PMID 26272612].
GLP1R interacts with MYL6 (BioGRID) [PMID 23864651]; NBPF19 (BioGRID) [PMID 32296183]; NOTCH2NLA (IntAct/BioGRID) [PMID 25416956, 32296183]; NOTCH2NLC (IntAct) [PMID 32296183]; NRGN (BioGRID) [PMID 23864651]; NUCKS1 (BioGRID) [PMID 23864651]; OCIAD2 (BioGRID) [PMID 28597972]; OST4 (BioGRID) [PMID 26272612]; P4HTM (BioGRID) [PMID 23864651]; PAM (BioGRID) [PMID 26272612]; PAQR6 (BioGRID) [PMID 23864651]; PGRMC1 (BioGRID) [PMID 25044020]; PIGG (BioGRID) [PMID 23864651]; POMT2 (BioGRID) [PMID 28597972]; PPIB (BioGRID) [PMID 28597972]; PRSS2 (BioGRID) [PMID 26272612]; PSMD8 (BioGRID) [PMID 28597972]; RAB5B (BioGRID) [PMID 25044020]; RAB5C (BioGRID) [PMID 25044020]; RAP1A (BioGRID) [PMID 25044020]; RNF5 (BioGRID) [PMID 28597972]; RTN3 (BioGRID) [PMID 26272612]; RTN4 (BioGRID) [PMID 26272612]; RTRAF (BioGRID) [PMID 23864651]; SAA1 (BioGRID) [PMID 28597972].
GLP1R interacts with SCGB2A1 (BioGRID) [PMID 26272612]; SEC11C (BioGRID) [PMID 26272612]; SELENOK (BioGRID) [PMID 26272612]; SERP1 (BioGRID) [PMID 28597972]; SERPINA1 (BioGRID) [PMID 28597972]; SLC15A4 (BioGRID) [PMID 23864651, 28597972]; SLC31A2 (BioGRID) [PMID 23864651]; SLC37A4 (BioGRID) [PMID 28597972]; SNAP25 (BioGRID) [PMID 25044020]; SPTSSA (BioGRID) [PMID 28597972]; STMN1 (BioGRID) [PMID 23864651]; STMN3 (BioGRID) [PMID 23864651]; STOML2 (BioGRID) [PMID 23864651]; SUMO1 (BioGRID) [PMID 22234371]; SVOP (BioGRID) [PMID 23864651]; SYNGR3 (BioGRID) [PMID 23864651]; SYNGR4 (BioGRID) [PMID 26272612]; SYS1 (BioGRID) [PMID 28597972]; TM4SF4 (BioGRID) [PMID 26272612]; TMBIM6 (BioGRID) [PMID 26272612]; TMCO3 (BioGRID) [PMID 26272612]; TMEM147 (BioGRID) [PMID 23864651]; TMEM176B (BioGRID) [PMID 28597972]; TOMM6 (BioGRID) [PMID 26272612]; TSPAN13 (BioGRID) [PMID 23864651].
GLP1R interacts with UGT1A9 (BioGRID) [PMID 28597972]; VAPB (BioGRID) [PMID 28597972]; ZNF99 (BioGRID) [PMID 28597972].